GeneRIF Biological Term Annotations
Organism: Homo sapiens
Source: Harmonizome
Statements describing functions of genes distilled from biomedical publications

PDGFB, VEGFA (factorainduced)
PML, SUMO1 (pmls)
CCL2, QPCT (glutaminyl)
EP300, NUPR1, PAX2, PLEKHO1 (domaininteracting)
GPR26, MGMT (gpr26)
CSTB, F7 (ratesthe)
GH1, GHR (d3ghr)
CKAP4, EGFR, KTN1, LMNA, LSR, RRBP1 (sheets)
AICDA, CD200 (leukemiavariant)
A2M, CRP, MYLK, NPPB, PLAU (injuryacute)
CTNND1, RHOD (cadherindeficient)
HDAC1, HDAC2 (fingerlike)
PTTG1IP, SLC5A5 (interactioncolocalization)
CASP8, CIDEC (deathreceptorindependent)
ATP13A2, CTSD (fingerprintlike)
CFTR, OPA1 (ivs8)
OGFR, POMC (factoropioid)
IL32, NOD1, NOD2, PIK3CA, XIAP (infectionmediated)
FRA11A, HSD17B10, IVD, NPPB (handicap)
DES, GH1, GHRHR (ivs31ga)
BRPF1, SIN3B (fingercontaining)
INSM2, SLC30A8 (transporter8)
BCL2L1, MIR361, STAT6 (lymphomaextra)
CD1A, CD1B, CD1C, CD1D (immunoglobulinrich)
CAV3, INSR, PDHA1, SLC2A4 (deltoid)
CFP, EPHX2 (proteinuriainduced)
CDH1, CTNNB1 (developmentof)
CD274, CTLA4, PDCD1, PDCD1LG2 (death1)
CXCL10, IL17A, NOS1, NOS2, NOS3, SPP1 (sclerosisms)
GRIN1, GRIN3A (bindingchannel)
